# X-linked deafness 1

Organism: Mus musculus
Source: Rat Genome Database disease ontology annotations
Evidence codes: IAGP association of genotype and phenotype; ISO sequence orthology

An X-linked nonsyndromic deafness characterized by congenital profound sensorineural hearing loss in males and mild to moderate high-frequency hearing loss in heterozygous females that has material basis in mutation in the PRPS1 gene on chromosome Xq22.3.

Genes annotated directly (1):
- Prps1 (phosphoribosyl pyrophosphate synthetase 1): IAGP from MouseDO; ISO from CTD; ISO from OMIM; 2 more

Identifier: DOID:0111739
Synonyms: DFN2; DFNX1; hearing loss, X-linked 1; X-linked deafness 2, sensorineural congenital
Parent terms: is a X-linked nonsyndromic deafness
